# G protein-coupled acetylcholine receptor binding

Organism: Mus musculus
Source: Gene Ontology annotations
Aspect: molecular function
Evidence codes: ISO sequence orthology

Binding to a G protein-coupled acetylcholine receptor.

Genes annotated directly (1):
- Chrm3 (cholinergic receptor, muscarinic 3, cardiac): enables, ISO

Identifier: GO:0031789
Synonyms: G-protein coupled acetylcholine receptor binding; muscarinic acetylcholine receptor binding
Parent terms: is a G protein-coupled receptor binding
